Organism: Homo sapiens
Source: Harmonizome dataset HMDB Metabolites of Enzymes
Set type: metabolite
Association: protein-metabolite associations by manual literature curation
Measurement: association by literature curation

Genes (34):
DGAT1 LIPE PNLIPRP1 APOA4 LPL APOA5 LIPG P4HB PNLIPRP2 CPT1A LIPA APOE CD36 LIPC CPT2 MOGAT3 APOA1 SLC27A1 PNPLA4 LIPF MGLL CES1 PLB1 APOB PNLIP
MOGAT2 DGAT2 CEL CPT1B MOGAT1 MTTP CETP APOC3 PNPLA3

Gene set: TG(18:3(6Z,9Z,12Z)/20:2n6/22:6(4Z,7Z,10Z,13Z,16Z,19Z))
Link: http://www.hmdb.ca/metabolites/HMDB53095
